Organism: Rattus norvegicus
Source: Gene Ontology annotations
Aspect: biological process
Evidence codes: IEA electronic annotation; ISO sequence orthology; ISS sequence or structural similarity

Genes annotated directly (2):
- Setd2 (SET domain containing 2, histone lysine methyltransferase): acts upstream of or within, ISO
- Tbx3 (T-box transcription factor 3): involved in, ISS; IEA; ISO

Further genes annotated to more specific terms (75):
Acvr1, Ahdc1, Apela, Armc5, Axin1, Bmp4, Bmp7, Bmpr1a, Bmpr2, Chrd, Crb2, Dkk1, Ecsit, Eomes, Epb41l5, Epha2, Etv2, Exoc4, Ext2, Eya1, Fgfr2, Foxc1, Foxc2, Foxf1, Gpi,
Hand1, Hmga2, Hnf1a, Hoxa11, Htt, Inhba, Itga2, Itga3, Itga8, Itgb1, Itgb3, Itgb4, Kdm6a, Kdm6b, Lef1, Macf1, Mesp1, Mir145, Msgn1, Nanog, Nckap1, Nf2, Nodal, Nog, Nr4a3,
Pax2, Pofut2, Pou5f1, Prkaca, Prkar1a, Scx, Six2, Smad1, Smad2, Smad3, Snai1, Srf, Taf10, Tal1, Tbx6, Tbxt, Tcf7l1, Tlx2, Twsg1, Txnrd1, Wls, Wnt11, Wnt3, Wnt3a, Wnt5a

GO term: mesoderm morphogenesis
The process in which the anatomical structures of the mesoderm are generated and organized.
Identifier: GO:0048332
Parent terms: is a tissue morphogenesis; part of mesoderm development
Child terms with annotated genes: mesoderm formation (73); axial mesoderm morphogenesis (5); mesoderm structural organization (1); paraxial mesoderm morphogenesis (13); lateral mesoderm morphogenesis (2); intermediate mesoderm morphogenesis (1)
